spindle organization
Mus musculus, miEAA, miRPathDB GO Biological process mature

microRNAs (2):
mmu-miR-1932, mmu-miR-450a-5p
